regulation of mitotic cell cycle spindle assembly checkpoint
Xenopus laevis, Gene Ontology annotations

Any process that modulates the rate, frequency, or extent of the mitotic cell cycle spindle assembly checkpoint, a cell cycle checkpoint that delays the metaphase/anaphase transition of a mitotic nuclear division until the spindle is correctly assembled and chromosomes are attached to the spindle.

Identifier: GO:0090266
Parent terms: is a regulation of mitotic nuclear division; is a regulation of mitotic sister chromatid separation; is a regulation of mitotic metaphase/anaphase transition; is a regulation of mitotic sister chromatid segregation; is a regulation of mitotic spindle checkpoint
Regulates: regulates mitotic spindle assembly checkpoint signaling
Child terms with annotated genes: positive regulation of mitotic cell cycle spindle assembly checkpoint (2)
Aspect: biological process
Evidence codes: IEA electronic annotation; IMP mutant phenotype; ISS sequence or structural similarity

Genes annotated directly (3):
- anapc15.L (anaphase promoting complex subunit 15 L homeolog): acts upstream of or within, IEA; ISS
- dusp1.L (dual specificity phosphatase 1 L homeolog): acts upstream of or within, IMP (has input mapk1.S) PMID:9128253
- dusp1.S (dual specificity phosphatase 1 S homeolog): acts upstream of or within, ISS (has input mapk1.S)

Further genes annotated to more specific terms (2):
tpr.S ndc80.S
